# pharyngeal arch artery morphogenesis (GO:0061626)

Organism: Mus musculus
Source: miEAA, GO Annotations indirect mature

microRNAs (56):
- mmu-miR-706
- mmu-miR-370-3p
- mmu-miR-2136
- mmu-miR-17-5p
- mmu-miR-409-3p
- mmu-let-7b-5p
- mmu-miR-23a-3p
- mmu-miR-677-5p
- mmu-miR-106b-5p
- mmu-miR-181d-5p
- mmu-miR-122-5p
- mmu-miR-27a-3p
- mmu-miR-199a-5p
- mmu-miR-543-3p
- mmu-miR-141-3p
- mmu-miR-20a-5p
- mmu-miR-26a-5p
- mmu-miR-181a-5p
- mmu-miR-712-5p
- mmu-miR-9-5p
- mmu-miR-136-5p
- mmu-miR-1897-3p
- mmu-miR-146a-5p
- mmu-miR-1192
- mmu-miR-190a-5p
- mmu-miR-200a-3p
- mmu-miR-431-5p
- mmu-miR-1933-3p
- mmu-miR-466k
- mmu-miR-684
- mmu-miR-15a-5p
- mmu-miR-23b-3p
- mmu-miR-106a-5p
- mmu-miR-329-3p
- mmu-miR-466l-5p
- mmu-miR-200c-3p
- mmu-miR-181b-5p
- mmu-miR-503-5p
- mmu-miR-466d-5p
- mmu-miR-466f-3p
- mmu-miR-466i-5p
- mmu-miR-362-3p
- mmu-miR-3074-2-3p
- mmu-miR-1a-3p
- mmu-miR-93-5p
- mmu-miR-31-5p
- mmu-miR-324-3p
- mmu-miR-7b-5p
- mmu-miR-145a-5p
- mmu-miR-377-3p
- mmu-miR-495-3p
- mmu-miR-181c-5p
- mmu-miR-669e-5p
- mmu-miR-105
- mmu-miR-466i-3p
- mmu-miR-335-3p
